Gene list: PMC4370290 F3
Species: Homo sapiens
Database: Enrichr library PFOCR Pathways 2023
Study: PMC4370290
Set type: genes read from a pathway figure of a published paper
Resource: https://pfocr.wikipathways.org/

Genes (9):
- ATM (ATM serine/threonine kinase)
- ATR (ATR checkpoint kinase)
- CDC25A (cell division cycle 25A)
- CDC25B (cell division cycle 25B)
- CDC25C (cell division cycle 25C)
- CDK1 (cyclin dependent kinase 1)
- CDK2 (cyclin dependent kinase 2)
- CDK4 (cyclin dependent kinase 4)
- CDK6 (cyclin dependent kinase 6)
